Organism: Homo sapiens
Source: Harmonizome dataset Pathway Commons Protein-Protein Interactions
Set type: interacting protein
Association: protein-protein associations from low-throughput or high-throughput protein-protein interaction data
Measurement: association by data aggregation

Genes (8):
DCAF1, DDB1, IPO5, KPNA1, PRKDC, RAG1, SKP2, UBC

Set: RAG2
recombination activating gene 2. This gene encodes a protein that is involved in the initiation of V(D)J recombination during B and T cell development. This protein forms a complex with the product of the adjacent recombination activating gene 1, and this complex can form double-strand breaks by cleaving DNA at conserved recombination signal sequences. The recombination activating gene 1 component is thought to contain most of the catalytic activity, while the N-terminal of the recombination activating gene 2 component is thought to form a six-bladed propeller in the active core that serves as a binding scaffold for the tight association of the complex with DNA. A C-terminal plant homeodomain finger-like motif in this protein is necessary for interactions with chromatin components, specifically with histone H3 that is trimethylated at lysine 4. Mutations in this gene cause Omenn syndrome, a form of severe combined immunodeficiency associated with autoimmune-like symptoms. [provided by RefSeq, Jul 2008] (NCBI Entrez Gene Database, 5897)
Link: http://www.ncbi.nlm.nih.gov/gene/5897
